PMC8291032-Table 4.Xlsx-Class4Vs1 up-Unnamed 0
Homo sapiens, Enrichr library Rummagene signatures

Study: PMC8291032
Set type: gene sets mined from supplementary tables of open-access papers
Resource: https://rummagene.com/

Labelled up (555):
ABCB11 ACAN ACAP1 ACOXL ACY3 ADAM19 ADAM8 ADAMDEC1 ADGRG5 AICDA AIM2 AKNA ALPK2 AOAH APBA2 APBB1IP APOBEC3B APOBEC3D APOBEC3F APOBEC3G APOBEC3H ARHGAP15 ARHGAP25 ARHGAP30 ARHGAP4
ARHGAP45 ARHGAP9 ARRDC5 ASPM AURKB B2M BANK1 BATF BCAN BCL2A1 BIN2 BLK BMP6 BRCA2 BST2 BTK BTLA BTNL2 BUB1 CALHM6 CAMK4 CARD11 CARMIL2 CCDC141 CCDC69
CCL19 CCL2 CCL20 CCL22 CCR1 CCR4 CCR5 CCR6 CCR7 CCR8 CD180 CD19 CD2 CD22 CD226 CD244 CD247 CD27 CD274 CD28 CD300E CD37 CD38 CD3D CD3E
CD3G CD4 CD40LG CD48 CD52 CD53 CD6 CD69 CD7 CD70 CD72 CD74 CD79A CD79B CD80 CD84 CD86 CD8A CD8B CD8B2 CD96 CDKN2A CEACAM21 CENPA CEP55
CERKL CFAP54 CHIT1 CHRNA6 CHST11 CHST2 CIITA CKAP2L CLEC4C CLEC4E CMPK2 CNR2 CNTNAP4 COL22A1 COL4A3 COL4A4 CORO1A COTL1 CPA5 CPNE5 CR1 CR1L CR2 CRTAM CSF2RB
CSH1 CSH2 CSHL1 CST7 CTLA4 CUX2 CXCL10 CXCL11 CXCL13 CXCL9 CXCR3 CXCR4 CXCR5 CYFIP2 CYP24A1 CYSLTR2 CYTH4 CYTIP DAZ1 DAZ2 DAZ3 DAZ4 DAZL DCC DLGAP5
DNAH8 DNAJC5B DOCK10 DOCK2 DOCK8 DOK2 DOK3 DPEP1 DPPA4 DTHD1 DUSP2 E2F7 EBI3 ENAM EOMES EPSTI1 ETS1 EVI2B EXOC3L4 FAM78A FASLG FCER2 FCHO1 FCMR FCRL1
FCRL2 FCRL3 FCRL5 FCRL6 FCRLA FERMT3 FGD2 FLT3 FOXP3 FUT7 FYB1 GAPT GBP1 GBP2 GBP3 GBP5 GDPD4 GFI1 GH1 GH2 GMFG GNGT2 GPA33 GPR132 GPR141
GPR171 GPR174 GPR25 GPR55 GPR65 GPSM3 GRAP GRAP2 GRAPL GSTA1 GSTA2 GSTA3 GSTA5 GTSF1 GZMA GZMB GZMH GZMK GZMM H1-5 H2AC4 H2AC8 H2BC13 H3C13 H3C14
H3C15 HASPIN HCK HCLS1 HCST HLA-DMA HLA-DMB HLA-DOA HLA-DOB HLA-DQA1 HLA-DQA2 HLA-DQB1 HLA-DQB2 HLA-DRA HLA-DRB1 HLA-DRB3 HLA-DRB4 HLA-DRB5 HMMR HNF4G HOXA10 HOXA4 HOXA5 HOXB2 HOXB3
HOXC4 HTR3A ICAM1 ICAM4 ICOS IDO1 IFI27 IFI27L1 IFI27L2 IFI44 IFI44L IFIT3 IGF2BP3 IKZF1 IKZF3 IL10 IL10RA IL12A IL12B IL12RB1 IL18RAP IL21 IL21R IL23R IL2RA
IL2RB IL4I1 IL6 IL6R IL7R IRAG2 IRF1 IRF4 IRF8 IRF9 ISG15 ITGA4 ITGAD ITGAL ITGAX ITGB2 ITGB7 ITIH1 ITK JAK3 JAKMIP1 KCNA2 KCNA3 KCNAB2 KIF21B
KLHDC7B KLHL6 KLRB1 KLRC4-KLRK1 KLRK1 KMO KNG1 KNL1 KRT2 KYNU LAG3 LAMP3 LAPTM5 LAT2 LAX1 LCK LCP1 LCP2 LEF1 LGALS2 LILRA1 LILRA2 LILRA3 LILRA4 LILRA5
LILRA6 LILRB1 LILRB2 LILRB5 LIMD2 LIME1 LINGO3 LIPG LIX1 LRRC18 LST1 LTA LTB LY9 LYL1 MAP4K1 MC4R MCOLN2 MEI1 MGAT3 MICA MICB MILR1 MIXL1 MKI67
MMP25 MMP9 MNDA MPEG1 MS4A1 MX1 MX2 MYBL2 MYO1F MYO1G NABP1 NCF1 NCF1B NCF1C NCKAP1L NCR1 NCR3 NEIL3 NELL2 NIBAN3 NIPAL4 NKG7 NLRC5 NLRP14 NME8
NPHS1 NPL NTNG2 NUGGC NYAP2 OAS2 OAS3 OASL ODAPH OR2D3 OR4D1 P2RX2 P2RX5 P2RY10 PARP14 PARP9 PARVG PATL2 PAX5 PBX4 PCED1B PDCD1 PDCD1LG2 PDE6G PIF1
PIK3CD PIK3CG PIK3R5 PLA1A PLA2G2D PLA2G7 PLCG2 PLEK PLXNC1 PNOC POU2AF1 POU2F2 PPP1R16B PRDM1 PRF1 PRKCB PRKCG PRKCQ PRSS1 PRSS2 PRSS3 PRSS3P2 PSMB9 PSTPIP1 PTCRA
PTGDS PTPN22 PTPN7 PTPRC PTPRCAP PTPRO PVRIG PYHIN1 RAB33A RAB37 RAC2 RASAL3 RASGRP1 RASGRP2 RASSF2 RCSD1 RELT RFPL1 RFPL2 RFPL3 RFPL4A RFPL4AL1 RHOF RHOH RIPOR2
RSAD2 RUFY4 S1PR4 SAMD3 SAMD9L SAMSN1 SASH3 SCIMP SCML4 SELL SEMA7A SEPTIN1 SEPTIN3 SERPINA9 SH2D1A SH2D2A SHCBP1 SHISAL2A SIRPB1 SIRPG SIT1 SKA1 SLA SLA2 SLAMF1
SLAMF6 SLAMF7 SLAMF8 SLC12A3 SLC2A6 SLCO5A1 SLFN12 SLFN12L SLFN14 SMTNL1 SNX10 SNX20 SP140 SP140L SPIB SPIC SPN SPOCK2 SSTR2 ST8SIA4 STAP1 STAT1 STAT4 STEAP1 STEAP1B
SUSD3 TAGAP TAP1 TAP2 TBC1D10C TBX21 TCL1A TESPA1 TFEC THEMIS THEMIS2 TIGIT TIMD4 TLR7 TLR8 TLR9 TMC8 TMEM156 TNF TNFRSF13B TNFRSF13C TNFRSF4 TNFRSF9 TNFSF11 TNFSF14
TNFSF8 TNIP3 TNR TOX2 TPTE TPTE2 TRAF3IP3 TRAT1 TREML2 TRIM69 TTC24 TYMP UBASH3A UBD UNC13A UTS2R VPREB3 VWA5B1 WAS WDFY4 WNT10B XAF1 XCL1 XCL2 XCR1
ZAP70 ZBP1 ZBTB32 ZC3H12D ZNF831
